# hsa-miR-802

Organism: Homo sapiens
Source: Harmonizome dataset TargetScan Predicted Nonconserved microRNA Targets
Set type: microRNA
Association: target gene-microRNA associations predicted using nonconserved miRNA seed sequences
Measurement: association by computational motif search

microRNA 802. microRNAs (miRNAs) are short (20-24 nt) non-coding RNAs that are involved in post-transcriptional regulation of gene expression in multicellular organisms by affecting both the stability and translation of mRNAs. miRNAs are transcribed by RNA polymerase II as part of capped and polyadenylated primary transcripts (pri-miRNAs) that can be either protein-coding or non-coding. The primary transcript is cleaved by the Drosha ribonuclease III enzyme to produce an approximately 70-nt stem-loop precursor miRNA (pre-miRNA), which is further cleaved by the cytoplasmic Dicer ribonuclease to generate the mature miRNA and antisense miRNA star (miRNA*) products. The mature miRNA is incorporated into a RNA-induced silencing complex (RISC), which recognizes target mRNAs through imperfect base pairing with the miRNA and most commonly results in translational inhibition or destabilization of the target mRNA. The RefSeq represents the predicted microRNA stem-loop. [provided by RefSeq, Sep 2009] (NCBI Entrez Gene Database, 768219)

Genes (353):
ZNF829, DENND6A, REDIC1, CDH22, CAMTA1, LIMD1, PKD2L2, LCA5, TSHR, ACYP2, MPZL1, SRGN, UCKL1, TUBE1, PCDHB6, MTBP, LNX2, HOGA1, FKBP3, MICU3, MCIDAS, LAGE3, SPAG16, CDC23, METTL15,
SCARF1, AHR, CLVS1, DGKB, TLCD5, CLXN, TRIM48, SLFN11, ADNP2, FBXO8, FBXL5, DUXA, TNNI1, BCL6, NUF2, TMEM245, TRIM49D2, CFAP95, TBC1D14, TDRKH, ARLN, TNPO3, IVL, TRIM49, PAPPA2,
TRIM49C, EGF, RHD, ODF2L, REG3G, PHF6, ANXA5, DMAC2L, KRT6C, PIP4K2C, ZBTB11, PER1, MRPS27, IMPG1, BPIFC, PCDHGA8, HHIP, C18orf32, KRT10-AS1, CYP20A1, TRIM60, WDR33, SCN7A, STEAP4, MATN2,
DMC1, AASDHPPT, KMT5B, TMEM268, ZNF10, ANKRD10, CXADR, NCOA6, PABIR3, SNAPC1, RAB13, CUL4A, PIP5K1A, IQGAP2, MPDZ, PRMT3, MAP3K20, UTS2B, FANCM, USP25, CRNKL1, SLC26A2, FLRT3, DSG1, RFC3,
ZCRB1, MTRR, LDLRAD2, CAPRIN1, CALU, CCNY, FAM171B, PAIP2, LTN1, CERKL, SRSF3, WFDC8, RHPN2, WDR3, GRHL1, TIMM8B, RPL17-C18orf32, FAM184A, DCAF13, FAM135B, CDCA3, PLIN1, ATG12, TPM2, CCDC71L,
HDIP1, IL2RB, PTPN2, SLC46A2, CSE1L, SEPTIN6, CD46, LSS, TRAPPC13, SAMD13, CHST13, SYT16, ARPP19, EFHC2, STIM2, ARL6IP6, WDFY1, CYP51A1, PTH2R, SLCO1A2, DOK6, OMA1, TLCD4, ZNF765, PCGF6,
CASP7, KCNJ1, PCDH15, FBXO5, CRMP1, USP47, ALS2, CCT6A, CCL8, TCIM, AGTR1, ADAMTS9, SNX16, GULP1, IFT38, CSPP1, ZNF641, ZNF718, RBM44, CDH12, DARS1, KRT6A, NEDD1, GALNT3, KLHL20,
UBP1, CR2, SAMD9, KCTD7, MRE11, LGSN, CLPX, GNE, CHAMP1, HINT3, FERMT3, ADIPOQ, ASAH1, SCLT1, CP, RAB5A, UFC1, BAG5, TERF2IP, VPS13C, HNRNPH3, RAB2B, ADGRL3, RWDD4, PXYLP1,
MYO3B, SMC2, KLHL5, ARHGAP42, SLC9B1, ELAC1, MTNAP1, HS3ST1, ST8SIA4, RNF111, SLC6A15, ATP1B3, CCT8, CCER1, DCDC2, CCSER1, HAO1, IQUB, ZNF711, TAF4B, DONSON, SLC30A1, LOC401052, SYCP1, SPDYE5,
SPDYE1, SNRPE, MAN1A2, MINDY2, UGGT1, WASHC4, YAF2, ZFP62, FADS1, JAK1, SWSAP1, FASTKD5, PHF20L1, SLC5A12, MCUR1, PIKFYVE, CTTNBP2, TLK1, CRIPT, DLG5, MAP6D1, IMPG2, MED29, WDR37, EIF4E,
GOLGA7, CYP4V2, MPPED2, PTCD3, EDN1, AFTPH, COX18, SCN3A, MSTN, RANBP17, BRF1, RAB40B, RNASEL, PRKD3, TMEM69, SLAIN1, ASXL2, CLEC4E, OTULINL, SLK, SH2D4A, EPPIN-WFDC6, CALHM4, TMEM255A, CD2AP,
CPS1, ARL5A, CHN1, ZFYVE16, AKR7A3, NR1H4, CSRNP3, ASZ1, MORC1, CFL2, GLYAT, ANKRD23, MKX, ERC2, CD163, SLC28A3, RBMX, TKTL2, MMD, LPAR3, CD274, AICDA, ARL14EP, ZBTB41, MSRB3,
NEK7, FCRL6, RAN, LRRK2, LEPROT, DDX21, TAB3, TAX1BP1, CCDC117, TMPRSS11E, RUNDC1, LOC389831, SFTPA1, CCNG2, GRSF1, SF1, ANLN, G3BP1, BCLAF1, PRR23C, ACADSB, KATNAL2, MRPL15, NAIP, FECH,
CNTNAP3, SLC71A1, HSPA6, DMRT1, EAF1, NT5C1B-RDH14, NUDT11, PPEF2, ESR1, SREK1IP1, RXRA, RBM12B, RBM8A, DNM1L, TMEM229A, ABHD3, SPATS2L, GXYLT1, CEP126, TMEM65, F3, PSMD5, CYP1B1, RDH14, BMS1,
G2E3, FRY, ZNF761

Link: http://www.targetscan.org/cgi-bin/targetscan/vert_70/targetscan.cgi?mirg=hsa-miR-802
